Organism: Homo sapiens
Source: Harmonizome dataset DisGeNET Gene-Phenotype Associations
Set type: phenotype
Association: gene-phenotype associations curated from genetic association studies
Measurement: genetic association by data aggregation from genome-wide association and other genetic association studies

Genes (194):
ABCC4, ABLIM1, ACE, ADARB2, AFF3, AGBL4, AKAP7, ANO4, APOE, APPL2, ARHGEF7, ARSD, ASCC1, ASCC2, ASIC1, ATP1A2, ATP1B1, ATXN2, AVP, BCAR3, BDNF, BPIFA2, BTK, C19orf18, C5orf63,
CADPS2, CCDC91, CD274, CD38, CD40, CDCP1, CDH13, CEP89, CERS6, CFTR, CHCHD3, CHD1L, CHRM2, CHRNA3, CHRNA5, CNR1, COLEC12, CORT, CREB1, CRH, CSMD1, CSMD3, CSRNP3, CSRP3, CTNNA3,
CUX1, CXCL14, CYP2A7, CYP2D6, DBI, DDX1, DEGS1, DNAH8, DOCK1, DRD2, DRD4, DSCAM, DTNBP1, EBPL, EHHADH, EIPR1, ELK3, EP400, ETV6, FAAH, FAM184A, FAM184B, FARP1, FHIT, FHOD3,
FKBP15, FMR1, FRMD4A, GBA3, GCG, GNB1L, GPR88, GRIA1, GRIA4, GRIK2, GRIN2A, GRIN2B, GRM5, GRM7, HCRT, HDC, HIF1A, HNMT, HOXD13, HSD11B2, HSPA12A, HTR1A, HTR2A, HYCC1, IL1B,
IL6, INSR, KCNMA1, KLF12, LDLRAD3, LEP, LIMCH1, LRMDA, LRP2, MACROD2, MCF2L, MGLL, MKNK1, MPC1, MPO, MPP7, MSRA, MTHFR, MTOR, MYO5C, MYO6, NBAS, NFKB1, NFKB2, NLGN3,
NME7, NPS, NPY, NR3C1, NRCAM, NRG1, NRXN3, OAS3, OPRD1, OPRM1, OR51E1, PACS1, PARVA, PATJ, PBX1, PCDH15, PDE1C, PIWIL1, PLA2R1, PMAIP1, PMEL, POGZ, POLR1D, POMC, PRKCE,
PRKCH, PRPF31, PRPF4, QSOX1, RAD51B, RHBDD3, RTL6, SAMD4A, SART3, SEMA6A, SEMA6D, SLC10A2, SLC16A10, SLC1A1, SLC22A3, SLC26A8, SLC2A13, SLC45A2, SLC6A4, SLK, SND1, SPMIP5, SYNE1, TCF4, TENM2,
THSD4, THY1, TIAM2, TMPRSS7, TNC, TPH1, TPH2, TPX2, TTC21B, ULK1, WAC, WDR11, XKR4, XPO6, XYLT1, ZNF366, ZNF385D, ZNF606, ZNF804A

Gene list: Drug Habituation
Link: https://www.disgenet.org/browser/0/1/0/C0013170
